congenital stationary night blindness autosomal dominant 1
Rattus norvegicus, Rat Genome Database disease ontology annotations

A congenital stationary night blindness characterized by autosomal dominant inheritance that has material basis in mutations in the RHO gene on chromosome 3q22.1.

Identifier: DOID:0110862
Synonyms: CSNBAD1; rhodopsin-related congenital stationary night blindness
Parent terms: is a congenital stationary night blindness; is a autosomal dominant disease
Evidence codes: ISO sequence orthology; ISS sequence or structural similarity

Genes annotated directly (1):
- Rho (rhodopsin): ISO from CTD; ISO from OMIM; ISO from ClinVar PMID:11879142; 1 more
